STIRIPENTOL
Homo sapiens, DSigDB

Evidence: PubChem bioassay activity

Targets (1):
- AHR (aryl hydrocarbon receptor): Potency 11.8832 uM; AhR Potency (uM) 13.3332 uM
